Organism: Danio rerio
Source: FishEnrichr library GO Biological Process GeneRIF Predicted zscore
Set type: genes predicted for the term from their co-expression with genes already linked to it

Genes (76):
tmem67, chrna6, map9, robo4, camk1da, arl6, ldb2a, cdkl1, zdhhc16a, egfra, csrp1a, ttll3, mul2, dzip1l, amh, scube1, cftr, casp2, mthfd1a, nfe2l2b, myog, sycp1, pgr, prok2, cfap298,
tbx16l, mtf1, gsdf, gcgrb, stk36, rnpc3, drc4, ddx4, zbtb33, cep72, slc2a10, opn4.1, aldh1a2, mmp9, smad7, cc2d2a, dnaaf11, cetn4, cdc14aa, aspm, avpr1ab, ifih1, pcdh15a, kif17, vps39,
bbs7, tmem234, galr2b, ift56, disc1, asic1a, piwil2, cfap53, odad3, dmrt1, pdlim5a, cyp11a1.2, rnf213a, dnaaf4, daw1, abrab, elovl5, nusap1, draxina, nptx2a, ift38, elavl2, ift88, foxj1a, clcn2b,
ift54

Set: protein localization to photoreceptor outer segment (GO:1903546)
